# positive regulation of leukocyte activation

Organism: Homo sapiens
Source: Gene Ontology annotations
Aspect: biological process
Further genes annotated only to more specific terms: 322
Evidence codes: ISS sequence or structural similarity

Any process that activates or increases the frequency, rate, or extent of leukocyte activation.

Complexes and other annotated entities (1):
- hsa-miR-155-5p: acts upstream of, ISS (part of cellular response to virus; occurs in myocardium; part of inflammatory response)

Identifier: GO:0002696
Synonyms: positive regulation of immune cell activation; positive regulation of leucocyte activation; up regulation of leukocyte activation; up-regulation of leukocyte activation; upregulation of leukocyte activation
Parent terms: is a positive regulation of immune system process; is a regulation of leukocyte activation; is a positive regulation of cell activation
Regulates: positively regulates leukocyte activation
Child terms with annotated genes: positive regulation of myeloid dendritic cell activation (2); positive regulation of mast cell activation (7); positive regulation of macrophage activation (29); positive regulation of lymphocyte activation (286); positive regulation of neutrophil activation (3)
